Organism: Rattus norvegicus
Source: Gene Ontology annotations
Aspect: molecular function
Evidence codes: IEA electronic annotation

Genes annotated directly (1):
- Tdg: enables, IEA

GO term: G/T mismatch-specific thymine-DNA glycosylase activity
Hydrolyzes mismatched double-stranded DNA and polynucleotides, releasing free thymine and leaving an apyrimidinic (AP) site.
Identifier: GO:0141016
Parent terms: is a pyrimidine-specific mismatch base pair DNA N-glycosylase activity
